Organism: Mus musculus
Source: miEAA, miRTarBase mature

microRNAs (10):
- mmu-miR-1306-5p
- mmu-miR-1927
- mmu-miR-1971
- mmu-miR-1981-5p
- mmu-miR-3065-5p
- mmu-miR-3102-3p
- mmu-miR-3103-3p
- mmu-miR-3471
- mmu-miR-574-5p
- mmu-miR-741-3p

microRNA set: S1pr3
